Transcription factor: ZNF92 (zinc finger protein 92)
Species: Homo sapiens
Database: ChEA3 tissue library, lung
Content: genes co-expressed with the factor in samples of this tissue

Co-expressed genes (300):
ALG6, ZNF138, ORC5, TAF7, COIL, NUP54, DBF4, PSMA5, MRPS30, TADA1, EEF1E1, NIFK, DDX56, VRK1, ASF1A, POLR1F, CYCS, VTA1, NGDN, NOL11, PSMA3, BCCIP, DCUN1D5, TAF1B, RBM34,
TMX1, SUB1, FIGNL1, LRRC40, ZNF107, EXOSC9, TRMT61B, FASTKD3, SRP9, TXNDC9, FASTKD2, SRPK1, BUB3, ZNF845, SP4, SSBP1, ATPSCKMT, PAK1IP1, UTP18, ATP5PB, BZW2, RPA3, ZNF195, POLR3C, SNW1,
PPAT, CNOT7, MRPL19, SDAD1, THYN1, NDUFB3, MRPL50, YJU2, TOMM5, ACTL6A, SLC35F2, LRIF1, ABCE1, MRPL3, SNRPC, XAGE1B, ZUP1, TGS1, MRPL39, PPP2CA, CEP57, GSKIP, RAE1, ABRACL, CCDC167,
LTV1, METTL23, GTF3A, PPIH, CHAC2, NUDCD1, ACTR5, PRPF40A, PSMC6, NAA15, MRPL21, PSMD12, ERI1, TMEM209, TDP1, CWF19L2, PSMB1, SLIRP, TYW1, HAUS1, CEBPZ, COMMD8, SDHAF3, RPP40, UTP15,
METTL5, FASTKD1, GPHRA, ERCC8, H2AZ1, DCAF13, TIMM8A, ZSCAN16, CKAP2, AIMP2, MDH1, SAAL1, POLR1B, SUPT3H, OCIAD2, HNRNPC, PSMA7, MRPS9, POLR2B, RFC4, TIMM23, EIF2S1, MRPL11, HIKESHI, LAGE3,
EIF3M, XRCC5, ZNRD2, MRPS22, XAGE1A, PSMA1, DNAAF2, DDX39A, RPF2, YEATS4, NCBP1, RAN, MSH2, PTRH2, NDUFB9, ANKRD49, PPIA, PRMT3, RLIG1, RPL26L1, RBM8A, YAE1, TP53RK, TIMCC, SASS6,
DNAJC2, LSM6, TH, POLE2, EED, UCHL5, SRPRB, CD58, MRPS28, HBS1L, C1GALT1C1, SNRPD2, CBX3, FBXO4, WDHD1, ZBED8L, ALKBH8, GPN1, ZNF680, AK6, PPIAP21, TAF11, NCBP2AS2, PPIL1, WDR75,
ZW10, CSTF2, PPP1CA, SRFBP1, EAPP, SNRPE, NAE1, TTK, MAD2L2, TBCC, MNAT1, VBP1, NDUFB6, CCT8, MTERF3, MRPL35, TFPT, SF3B6, NUP88, NIF3L1, SEPTIN7, SNRPG, EIF2B1, ANAPC10, TRMT10C,
C18ORF21, PSMD14, SMC3, PRELID3B, RFC3, DNAJC19, NDUFAB1, POC5, FBXO5, ANP32E, NUF2, PSME2, C11orf98, UBA6, PGM2, COXFA4, MRPL13, DPY30, FDX2, GEMIN7, PSMD13, ELOF1, DGUOK, DENR, SCFD1,
MRPL1, POLR2K, TSN, BORA, LSM2, BUD31, MRPL58, HAUS7, CEP128, POLR2G, PEX3, MRPL15, MRPL51, MAD2L1, PDZD11, NOL10, TFB2M, RPP21, UMPS, NDUFA13, PET117, CLP1, KIF20B, DUSP12, THOC3,
ZNF280C, HUS1, GGH, NR2C2AP, XPA, MPHOSPH6, MED21, PSMB3, RP11-500M8.7, BTF3L4P2, GMNN, FANCL, LSM5, PINX1, UNC50, NFXL1, ZNF134, ELAC1, TOPBP1, NXT1, ARMCX5, BUB1B, PMAIP1, FARSA, MRPS24,
PSMA2, BUB1, NARS2, MKS1, GGCT, IQCB1, PRIM1, ESF1, NME1, BLM, PSMC2, COA4, NDUFS3, CKS2, LRR1, NUP35, EZH2, GLMN, RNASEH2A, SURF2, CIAO1, PSMG3, PUM3, FANCB, C5orf34
